Organism: Homo sapiens
Source: ChEA3, Enrichr query co-occurrence library
Content: the 300 genes that most often appear with the factor in gene lists submitted for enrichment analysis

Co-occurring genes (299):
EGR1, NCOA3, ZNF528, ZIK1, LCOR, ZNF419, ZNF429, ZNF134, ZNF253, ZNF585A, ZNF117, ZNF529, ZNF260, VAV3, ZNF606, ZNF585B, FGFR1, CADPS2, HDAC9, SESN3, BTG2, LRIG1, ZNF776, ZNF681, ZNF737,
ZNF440, ZNF594, ZNF551, GNPDA1, CHD6, TXNIP, SMIM29, ZNF329, ZNF844, PLAG1, ZNF43, FADS1, ZNF544, ZNF320, ZNF780B, ZNF426, ZNF347, POPDC1, ZNF264, ZFP30, ZNF615, ZNF420, ZNF793, ZNF28, ABCA1,
CDKN1A, DDIT4, ZNF382, ZNF91, ZNF773, PXDN, ZNF548, ZNF549, HOOK1, ZNF608, ZNF568, ZNF493, PDPK1, ZNF780A, CELSR1, FEM1C, ZNF439, SERPINB8, KAT6B, ZNF417, MDM2, TP53INP1, ARL4C, ZNF404, ZNF331,
ZNF829, ZNF573, ZNF566, ZNF480, ZNF790, PCDHB16, AURKB, ZNF616, ZNF649, ZNF350, ZNF569, UNC13A, ZNF300, ZNF416, PIGU, NBEA, TRAF3, KMT2C, ZSCAN18, ZFP14, TET1, LPP, ZNF85, ZNF614, ZC3H12C,
FZD9, PTP4A3, ZC3H6, ZNF107, ZNF254, ZNF626, ZNF345, ZNF610, PTP4A1, MEF2C, ZNF256, ZNF470, PBX1, ZNF605, ZNF506, ZNF181, HHAT, ANK3, VCAN, ZEB1, ZNF550, KLF12, ZNF667, UBN2, SRCAP,
ZNF875, MBNL1, POLR1G, FGD6, SATB1, PMAIP1, ZNF577, ZNF415, ENPP4, ZNF135, MKNK2, EPHA4, ZNF680, PRKACB, NFIB, SLC22A5, ZNF74, ZNF100, ZNF154, SLC12A6, TNIK, AAK1, BCAT1, FOS, ZNF84,
ZNF140, ARHGAP42, SOX4, ABAT, ZBTB20, KLHL24, SGK1, ARRDC3, TCF7L2, ZNF607, ZNF708, ZNF283, ZNF570, TET2, SESN2, ZFP28, LDLR, NRXN3, ZSCAN12, IL6ST, VEGFA, ZNF701, ZNF841, ZNF83, PRKCSH,
CPEB4, RHOB, ZNF583, ZNF468, ZNF221, CCND2, ARRDC4, ZNF248, COLEC11, ZNF699, ZNF285, IKZF2, AUTS2, FKBP14, IGF1R, ARID5B, SOX9, ZNF675, ZNF460, KIF1B, CDK6, SLC2A3, CCND1, THRB, MYC,
FANCA, NAV1, FAM117B, HOOK2, NRP1, PHIP, JMY, SLC26A2, ZNF45, ZNF37A, ZNF527, ZNF644, ZNF354C, CD44, AFF3, SCAI, HECA, ZFP62, RAB11FIP4, ALDH5A1, KLF10, MCC, ZNF543, ZNF10, ZNF274,
ZNF229, ZNF418, ZNF611, SNN, THBS1, CHEK2, NEURL1, ZNF268, ZNF561, ZNF813, ITM2C, ZFHX4, MYO5A, ZC4H2, TRPS1, NREP, ZNF880, PIK3C2B, ZBTB10, SAMD9L, BHLHE40, ZFHX3, PLEKHG1, MACC1, ENC1,
ZNF141, ZNF441, PLPPR3, POLR1B, AKAP12, PDE4D, SNTB1, ZNF530, HSPA4L, RORA, TSC22D3, MYB, NEDD4L, ZNF33B, ZNF304, TIGAR, ZNF671, ZNF136, PYGO1, PHLDA1, ZNF227, GDF15, PIK3R3, ZFP82, EFNB2,
SIPA1L2, DMD, TSC22D1, ABLIM1, ZNF200, ZNF542P, ZNF211, ZNF443, CLMN, JAG1, CPM, RASA1, PLK2, DOCK9, ZNF226, ZNF160, ZNF788P, ZNF850, EFNA2, GSN, MDM4, MELTF, PGF, PIK3R1

Transcription factor: ZNF772 (zinc finger protein 772)
